GOMF_C2H2_ZINC_FINGER_DOMAIN_BINDING
Homo sapiens, MSigDB 2026.2.Hs, GO molecular function

C2H2 zinc finger domain binding

Exact source: GO:0070742

Members (13):
- WT1 (WT1 transcription factor)
- SRRM2 (serine/arginine repetitive matrix 2)
- EHMT2 (euchromatic histone lysine methyltransferase 2)
- TAF9 (TATA-box binding protein associated factor 9)
- ZXDA (zinc finger X-linked duplicated A)
- THAP7 (THAP domain containing 7)
- GATA1 (GATA binding protein 1)
- MBD2 (methyl-CpG binding domain protein 2)
- LEF1 (lymphoid enhancer binding factor 1)
- ZXDB (zinc finger X-linked duplicated B)
- GATA2 (GATA binding protein 2)
- HMGA2 (high mobility group AT-hook 2)
- ZXDC (ZXD family zinc finger C)
